Organism: Mus musculus
Source: miEAA, TransmiR Transcription factors precursor

microRNAs (35):
- mmu-mir-6958
- mmu-mir-770
- mmu-mir-8093
- mmu-mir-6967-2
- mmu-mir-688
- mmu-mir-6941
- mmu-mir-7025
- mmu-mir-6966
- mmu-mir-721
- mmu-mir-6973a
- mmu-mir-7660
- mmu-mir-1893
- mmu-mir-7117
- mmu-mir-7015
- mmu-mir-6995
- mmu-mir-9-3
- mmu-mir-7019
- mmu-mir-697
- mmu-mir-191
- mmu-mir-12193
- mmu-mir-335
- mmu-mir-1271
- mmu-mir-8109
- mmu-mir-1931
- mmu-mir-3087
- mmu-mir-187
- mmu-mir-425
- mmu-mir-1906-1
- mmu-mir-6979
- mmu-mir-126a
- mmu-mir-6539
- mmu-mir-6967-1
- mmu-mir-6236
- mmu-mir-196a-1
- mmu-mir-7012

microRNA set: Ctcfl
